juvenile polyposis-hereditary hemorrhagic telangiectasia syndrome
Drosophila melanogaster, Alliance of Genome Resources disease annotations

A syndrome characterized by hamartomatous polyps in the gastrointestinal tract, telangiectases of the skin, and oral and nasal mucosa, epistaxis, and arteriovenous malformations of the lungs, liver, brain, and gastrointestinal tract that has material basis in heterozygous mutation in the SMAD4 gene on chromosome 18q21.2.

Identifier: DOID:0111543
Synonyms: generalized juvenile polyposis with pulmonary arteriovenous malformation; hereditary hemorrhagic telangiectasia with juvenile polyposis coli; JP/HHT SYNDROME; JP-HHT; JPHHT Syndrome; JPHT
Parent terms: is a juvenile polyposis syndrome; is a hereditary hemorrhagic telangiectasia
Evidence codes: IEA electronic annotation

Associated genes (1):
- Med (Medea): implicated via orthology, IEA based on SMAD4 (Hsa)
